RPN1
Homo sapiens, Harmonizome dataset Hub Proteins Protein-Protein Interactions

ribophorin I. This gene encodes a type I integral membrane protein found only in the rough endoplasmic reticulum. The encoded protein is part of an N-oligosaccharyl transferase complex that links high mannose oligosaccharides to asparagine residues found in the Asn-X-Ser/Thr consensus motif of nascent polypeptide chains. This protein forms part of the regulatory subunit of the 26S proteasome and may mediate binding of ubiquitin-like domains to this proteasome. [provided by RefSeq, Jul 2008] (NCBI Entrez Gene Database, 6184)

Link: http://www.ncbi.nlm.nih.gov/gene/6184
Set type: hub protein
Association: protein-hub protein associations from aggregated protein-protein interaction data
Measurement: association by data aggregation

Genes (136):
ACSL5, ADIPOQ, ADRM1, AHSA1, AHSA2P, ALG11, ANKLE1, APEX2, AQP9, ARF1, ARF6, ARFIP2, ARL1, ATG12, ATP6V1B1, BAIAP2, BLZF1, BUB1B, CACNB3, CBR1, CCNK, CCT3, CCT4, CCT5, CDIPT,
CHCHD4, CLPB, CNTNAP1, COG4, CTDSP1, CTSC, CYLD, DAD1, DNAJB4, DPF1, EBP, ECPAS, EIF1, ERBB3, ESR1, FA2H, FAM43A, FTH1, FURIN, GABARAPL1, GABARAPL2, GLUD1, GNPDA1, GOT1, GPT2,
GSTK1, HIP1, HMGB1, IKBKE, IKBKG, IMP4, KCNH7, KIAA0087, KIF23, MAP2K1, MAP2K2, MCHR1, MSH3, MSMO1, MYC, NABP1, NPR1, ORM2, OST4, PAAF1, PCSK2, PDIA6, PDPK1, PFDN1, PHB2,
PIM1, PROKR1, PSMC1, PSMC4, PSMD11, PSMD12, PSMD13, PSMD14, PSMD3, PSMD4, PSMD6, PSMD7, PSMD8, PSMG2, RAB1A, RAB5IF, RAD23A, RAD51, RBBP4, REEP5, RNF144A, RO60, RPL23A, RPL5, RPN1,
RPN2, RRAGC, RUVBL2, SACM1L, SEC13, SEC61A1, SEH1L, SELENOI, SELENOK, SEM1, SIGIRR, SLC1A2, SLC2A4, SLC31A2, SLX4IP, SPSB1, SPTLC2, SSH1, STARD7, SURF4, TCP1, TGFBR2, TIMM50, TP53RK, TRIM21,
UBQLN2, UBQLN4, USP49, USP7, VMA21, WBP1, WDR5, WSB2, YWHAB, ZMPSTE24, ZNF72BP
